Organism: Homo sapiens
Source: miEAA, NPInter mature

microRNAs (1):
hsa-miR-106a-3p

microRNA set: RP11-617D20.1
